CTD Gene-Chemical Interactions
Organism: Homo sapiens
Source: Harmonizome
Chemical-gene interactions curated from literature

## Ro 363
Genes: ADRB1

## Cyanamide
A nitrile that is hydrogen cyanide in which the hydrogen has been replaced by an amino group. (Chemical Entities of Biological Interest Ontology, CHEBI_16698)
Genes: ALDH2, CGA, CHAT, NAT1, PPARA, PPARG

## 8,5'-cyclo-2'-deoxyadenosine
Genes: NEIL1

## Furazolidone
Genes: CCND1, CCND3, CDK6, CYP1A1

## lemon oil
Genes: VIP

## rivaroxaban
Genes: F10

## Ubiquinone Q1
Genes: NQO2

## pregnenolone 16-acetonitrile
Genes: NR1I2

## N'-(2-phenylallyl)hydrazine
Genes: AOC3, IL6, TNF

## 2,2',3,3',4,4',6,6'-octabromodiphenyl ether
Genes: ALAD, ALAS1

## 1,3-butylene glycol
Genes: CYP2E1

## Levallorphan
Genes: OPRD1, OPRK1, OPRM1

## Ethylene Glycols
Genes: ADH4

## Nisoldipine
Genes: ABCB1, CYP1A2, EDN1, GSTA3, GSTP1

## VBA protocol
Genes: FSHB

## Sewage
Genes: AR

## peginterferon alfa-2b
Genes: EPO

## RTI 55
Genes: SLC6A3, SLC6A4

## cladribine monophosphate
Genes: GTF2B, TBP

## aniracetam
Genes: CES1, CES2

## caspofungin
Genes: HNMT

## Trenbolone Acetate
Genes: APP, AR, CASP3, PSEN1

## FuMi protocol
Genes: TYMS

## 3-butylidene-4,5,6,7-tetrahydro-6,7-dihydroxy-1(3H)-isobenzofuranone
Genes: HMOX1, KEAP1, NFE2L2

## gaboxadol
Genes: CHRNA5, CHRNB1, GABRA1, GABRB2

## acetylthiocholine iodide
Genes: ACHE

## Ferrous Compounds
Genes: EIF2AK1, SLC11A2, TXNRD1

## MR 2266
Genes: OPRK1, PDYN

## 5-fluoropyrimidine
Genes: DPYD

## Anti-Asthmatic Agents
Genes: MME

